Organism: Homo sapiens
Source: Harmonizome dataset DGIdb Drug Targets 2026
Set type: drug
Association: protein-drug associations by data aggregation and curation
Measurement: association by data aggregation

Genes (29):
ARVCF, SULT1A4, IL16, METTL21A, RHBDF2, TXNRD2, TAOK3, CCL11, TLR2, ABCC3, IL6R, UGT1A6, UGT1A5, UGT1A8, UGT1A7, UGT1A3, UGT1A10, UGT1A4, UGT1A9, IL1B, OPRM1, IL6, IL2, OPN4, OPRD1,
OPRK1, BDNF, CYP2D6, ABCB1

Gene list: PAREGORIC
Link: https://dgidb.org/results?searchType=drug&searchTerms=PAREGORIC
